Organism: Homo sapiens
Source: Enrichr library Rare Diseases AutoRIF Gene Lists
Set type: genes associated with a disease
Resource: https://amp.pharm.mssm.edu/geneshot/

Genes (113):
- TERT (telomerase reverse transcriptase)
- SOX2 (SRY-box transcription factor 2)
- MSH6 (mutS homolog 6)
- PML (PML nuclear body scaffold)
- HGF (hepatocyte growth factor)
- MSI1 (musashi RNA binding protein 1)
- CD34 (CD34 molecule)
- IGFBP3 (insulin like growth factor binding protein 3)
- CEACAM5 (CEA cell adhesion molecule 5)
- MGMT (O-6-methylguanine-DNA methyltransferase)
- PTCH1 (patched 1)
- GAN (gigaxonin)
- CD44 (CD44 molecule (IN blood group))
- IDH1 (isocitrate dehydrogenase (NADP(+)) 1)
- GLI3 (GLI family zinc finger 3)
- ERBB4 (erb-b2 receptor tyrosine kinase 4)
- SMO (smoothened, frizzled class receptor)
- BMI1 (BMI1 proto-oncogene, polycomb ring finger)
- ARC (activity regulated cytoskeleton associated protein)
- PRC1 (protein regulator of cytokinesis 1)
- EZH2 (enhancer of zeste 2 polycomb repressive complex 2 subunit)
- STAT1 (signal transducer and activator of transcription 1)
- SPARC (secreted protein acidic and cysteine rich)
- KCTD11 (potassium channel tetramerization domain containing 11)
- GLI1 (GLI family zinc finger 1)
- TYR (tyrosinase)
- YAP1 (Yes1 associated transcriptional regulator)
- NF2 (NF2, moesin-ezrin-radixin like (MERLIN) tumor suppressor)
- OTX2 (orthodenticle homeobox 2)
- VEGFA (vascular endothelial growth factor A)
- IGF1R (insulin like growth factor 1 receptor)
- HES1 (hes family bHLH transcription factor 1)
- CD4 (CD4 molecule)
- BAX (BCL2 associated X, apoptosis regulator)
- MTOR (mechanistic target of rapamycin kinase)
- IGF2 (insulin like growth factor 2)
- MKI67 (marker of proliferation Ki-67)
- NUCLEOLIN (nucleolin multifunctional protein)
- DDX3X (DEAD-box helicase 3 X-linked)
- SUFU (SUFU negative regulator of hedgehog signaling)
- GFAP (glial fibrillary acidic protein)
- REN (renin)
- FAS (Fas cell surface death receptor)
- SRC (SRC proto-oncogene, non-receptor tyrosine kinase)
- CCNB1 (cyclin B1)
- DONSON (DNA replication fork stabilization factor DONSON)
- PDGFRA (platelet derived growth factor receptor alpha)
- CDK4 (cyclin dependent kinase 4)
- AURKA (aurora kinase A)
- BDNF (brain derived neurotrophic factor)
- CASP3 (caspase 3)
- CXCR4 (C-X-C motif chemokine receptor 4)
- NGF (nerve growth factor)
- PROM1 (prominin 1)
- NOTCH1 (notch receptor 1)
- SHH (sonic hedgehog signaling molecule)
- SMARCA4 (SWI/SNF related BAF chromatin remodeling complex subunit ATPase 4)
- TF (transferrin)
- EFS (embryonal Fyn-associated substrate)
- ATOH1 (atonal bHLH transcription factor 1)
- BCL2L1 (BCL2 like 1)
- FAP (fibroblast activation protein alpha)
- RHO (rhodopsin)
- PTCH2 (patched 2)
- CDKN1A (cyclin dependent kinase inhibitor 1A)
- BAD (BCL2 associated agonist of cell death)
- CCND1 (cyclin D1)
- TNF (tumor necrosis factor)
- FGF2 (fibroblast growth factor 2)
- MDM2 (MDM2 proto-oncogene)
- FOS (Fos proto-oncogene, AP-1 transcription factor subunit)
- ATR (ATR checkpoint kinase)
- EYS (EGF-like photoreceptor maintenance factor)
- SFRP1 (secreted frizzled related protein 1)
- HDC (histidine decarboxylase)
- RB1 (RB transcriptional corepressor 1)
- NOTCH2 (notch receptor 2)
- C6 (complement C6)
- NF1 (neurofibromin 1)
- E2F1 (E2F transcription factor 1)
- EGFR (epidermal growth factor receptor)
- CASP8 (caspase 8)
- APC (APC regulator of Wnt signaling pathway)
- BID (BH3 interacting domain death agonist)
- STAT3 (signal transducer and activator of transcription 3)
- CDKN1B (cyclin dependent kinase inhibitor 1B)
- CDK6 (cyclin dependent kinase 6)
- PCNA (proliferating cell nuclear antigen)
- ERBB2 (erb-b2 receptor tyrosine kinase 2)
- TP53 (tumor protein p53)
- MYC (MYC proto-oncogene, bHLH transcription factor)
- GLI2 (GLI family zinc finger 2)
- MYCN (MYCN proto-oncogene, bHLH transcription factor)
- BCL2 (BCL2 apoptosis regulator)
- ATM (ATM serine/threonine kinase)
- PTEN (phosphatase and tensin homolog)
- NGFR (nerve growth factor receptor)
- PDGFRB (platelet derived growth factor receptor beta)
- EGF (epidermal growth factor)
- POR (cytochrome p450 oxidoreductase)
- BRCA2 (BRCA2 DNA repair associated)
- CDKN2A (cyclin dependent kinase inhibitor 2A)
- AGT (angiotensinogen)
- BIRC5 (baculoviral IAP repeat containing 5)
- NES (nestin)
- SMARCB1 (SWI/SNF related BAF chromatin remodeling complex subunit B1)
- CD99 (CD99 molecule (Xg blood group))
- CTNNB1 (catenin beta 1)
- CCK (cholecystokinin)
- NSF (N-ethylmaleimide sensitive factor, vesicle fusing ATPase)
- PPM1D (protein phosphatase, Mg2+/Mn2+ dependent 1D)
- KIT (KIT proto-oncogene, receptor tyrosine kinase)
- BRAF (B-Raf proto-oncogene, serine/threonine kinase)

Gene list: Medulloblastoma
